# rRNA processing (GO:0006364)

Organism: Caenorhabditis elegans
Source: WormEnrichr library GO Biological Process 2018
Set type: genes annotated to a Gene Ontology biological process

Genes (41):
- snu-66 (SNU66/SART1 family protein)
- F44G4.1 (Brix domain-containing protein F44G4.1)
- lsm-6 (U6 snRNA-associated Sm-like protein LSm6)
- rrp-1 (Ribosomal RNA processing protein 1 homolog)
- riok-2 (Serine/threonine-protein kinase RIO2)
- popl-4 (Ribonuclease P protein subunit p29)
- ZK795.3 (Brix domain-containing protein ZK795.3)
- rpl-7A (Large ribosomal subunit protein eL8)
- eif-6 (Eukaryotic translation initiation factor 6)
- nol-6 (Nucleolar protein 6)
- riok-3 (Serine/threonine-protein kinase RIO3)
- W09C5.1 (Ribosome biogenesis protein NSA2 homolog)
- wdr-12 (Ribosome biogenesis protein WDR12 homolog)
- riok-1 (Serine/threonine-protein kinase RIO1)
- nsun-1 (26S rRNA (cytosine-C(5))-methyltransferase nsun-1)
- ZC434.4 (Ribosomal RNA-processing protein 7 homolog)
- nol-14 (Nucleolar protein 14)
- C48B6.2 (U3 small nucleolar ribonucleoprotein imp3)
- F10E7.5 (Ribosome assembly factor mrt4)
- disl-2 (DIS3-like exonuclease 2)
- C16A3.6 (Protein MAK16 homolog)
- wdr-37 (WD repeat-containing protein 37)
- ddx-15 (Pre-mRNA-splicing factor ATP-dependent RNA helicase ddx-15;RNA helicase)
- rpl-10a (Large ribosomal subunit protein uL1)
- pro-1 (Pre-rRNA-processing protein pro-1)
- F53E10.6 (RRP15-like protein)
- F55F10.1 (Midasin;VWFA domain-containing protein)
- F52C12.2 (18S rRNA aminocarboxypropyltransferase)
- F29A7.6 (Protein F29A7.6)
- byn-1 (Cell adhesion protein byn-1)
- mtr-4 (mRNA transport homolog 4)
- nol-9 (Polynucleotide 5'-hydroxyl-kinase nol-9)
- Y45F10D.7 (Small-subunit processome Utp21 domain-containing protein)
- snu-13 (Small nuclear ribonucleoprotein associated homolog 13)
- mrpl-1 (39S ribosomal protein L1, mitochondrial)
- rps-28 (Small ribosomal subunit protein eS28)
- C18A3.3 (putative rRNA-processing protein EBP2 homolog)
- Y48A6B.3 (Putative H/ACA ribonucleoprotein complex subunit 2-like protein)
- dis-3 (putative exosome complex exonuclease RRP44)
- nobh-1 (RNA-binding protein NOB1)
- rps-7 (Small ribosomal subunit protein eS7)
